Organism: Mus musculus
Source: miEAA, GO Annotations indirect mature

microRNAs (2):
mmu-miR-324-3p, mmu-miR-5125

microRNA set: fructosamine metabolic process (GO:0030389)
